Disease: amyotrophic lateral sclerosis
Species: Rattus norvegicus
Database: Alliance of Genome Resources disease annotations
Description: A motor neuron disease that is characterized by muscle spasticity, rapidly progressive weakness due to muscle atrophy, difficulty in speaking, swallowing, and breathing.
Identifier: DOID:332
Synonyms: ALS; AMYOTROPHIC LATERAL SCLEROSIS, TYPICAL; bulbar motor neuron disease; Charcot disease; Gehrig's disease; Gehrig disease
Parent terms: is a spinal cord disease; is a MOTOR NEURON ATROPHY; is a TDP-43 Proteinopathies
Child terms with annotated genes: amyotrophic lateral sclerosis type 8 (3); amyotrophic lateral sclerosis type 1 (8); amyotrophic lateral sclerosis type 6 (6); amyotrophic lateral sclerosis type 9 (3); amyotrophic lateral sclerosis type 10 (3); amyotrophic lateral sclerosis type 11 (1); amyotrophic lateral sclerosis type 12 (1); amyotrophic lateral sclerosis type 13 (2); amyotrophic lateral sclerosis type 15 (6); amyotrophic lateral sclerosis type 16 (1); amyotrophic lateral sclerosis type 18 (2); amyotrophic lateral sclerosis type 19 (1); amyotrophic lateral sclerosis type 20 (4); amyotrophic lateral sclerosis type 21 (1); amyotrophic lateral sclerosis type 22 (9); amyotrophic lateral sclerosis type 23 (3); amyotrophic lateral sclerosis type 24 (3); amyotrophic lateral sclerosis type 25 (1); amyotrophic lateral sclerosis type 26 (1); amyotrophic lateral sclerosis type 28 (1); amyotrophic lateral sclerosis-parkinsonism/dementia complex 1 (1); Juvenile Amyotrophic Lateral Sclerosis (5); Frontotemporal Dementia and/or Amyotrophic Lateral Sclerosis (9)
Evidence codes: IEA electronic annotation; IEP expression pattern; IGI genetic interaction; IMP mutant phenotype

Associated genes (120):
- Kif5a (kinesin family member 5A): implicated via orthology, IEA based on KIF5A (Hsa)
- Taf15 (TATA-box binding protein associated factor 15): implicated via orthology, IEA based on TAF15 (Hsa), caz (Dme)
- Pon2 (paraoxonase 2): implicated via orthology, IEA based on PON2 (Hsa)
- Vegfa (vascular endothelial growth factor A): marker via orthology, IEA based on VEGFA (Hsa)
- Igf2r (insulin-like growth factor 2 receptor): marker, IEP PMID:18441505
- Itpr2 (inositol 1,4,5-trisphosphate receptor, type 2): implicated via orthology, IEA based on ITPR2 (Hsa)
- Hdac4 (histone deacetylase 4): marker via orthology, IEA based on HDAC4 (Hsa)
- Grn (granulin precursor): implicated via orthology, IEA based on GRN (Hsa) | marker via orthology, IEA based on GRN (Hsa)
- Ccs (copper chaperone for superoxide dismutase): implicated via orthology, IEA based on CCS (Hsa), CCS1 (Sce)
- Ubqln1 (ubiquilin 1): implicated via orthology, IEA based on Ubqn (Dme), ubql-1 (Cel)
- Txnrd1 (thioredoxin reductase 1): implicated via orthology, IEA based on TXNRD1 (Hsa)
- Tfam (transcription factor A, mitochondrial): implicated via orthology, IEA based on TFAM (Hsa)
- Unc13a (unc-13 homolog A): implicated via orthology, IEA based on UNC13A (Hsa)
- Tardbp (TAR DNA binding protein): marker via orthology, IEA based on TARDBP (Hsa) | implicated via orthology, IEA based on TARDBP (Hsa), TBPH (Dme), tardbpb (Dre), tdp-1 (Cel)
- Atp13a4 (ATPase 13A4): implicated via orthology, IEA based on YPK9 (Sce)
- Kcnj10 (potassium inwardly-rectifying channel, subfamily J, member 10): marker, IEP PMID:22987392
- Fusl1 (Fus RNA binding protein like 1): implicated via orthology, IEA based on FUS (Hsa), caz (Dme)
- Ubqln3 (ubiquilin 3): implicated via orthology, IEA based on ubql-1 (Cel)
- Bcl2l1 (Bcl2-like 1): implicated, IMP PMID:18543336
- Mmp2 (matrix metallopeptidase 2): marker via orthology, IEA based on MMP2 (Hsa)
- Sptlc1 (serine palmitoyltransferase, long chain base subunit 1): implicated via orthology, IEA based on LCB1 (Sce)
- Optn (optineurin): implicated via orthology, IEA based on OPTN (Hsa)
- Nfe2l2 (NFE2 like bZIP transcription factor 2): marker via orthology, IEA based on NFE2L2 (Hsa)
- Ptprz1 (protein tyrosine phosphatase, receptor type Z1): marker, IEP PMID:25113670
- Psmc5 (proteasome 26S subunit, ATPase 5): implicated via orthology, IEA based on RPT6 (Sce)
- Chchd10 (coiled-coil-helix-coiled-coil-helix domain containing 10): implicated via orthology, IEA based on chchd10 (Dre)
- Hmgb1-ps34 (high mobility group box 1, pseudogene 34): implicated via orthology, IEA based on HMGB1 (Hsa)
- Chmp2b (charged multivesicular body protein 2B): implicated via orthology, IEA based on CHMP2B (Hsa)
- Ang2 (angiogenin, ribonuclease A family, member 2): implicated via orthology, IEA based on ANG (Hsa)
- Mmp1 (matrix metallopeptidase 1): marker via orthology, IEA based on MMP1 (Hsa)
- Bptf (bromodomain PHD finger transcription factor): marker via orthology, IEA based on BPTF (Hsa)
- Tial1 (Tia1 cytotoxic granule-associated RNA binding protein-like 1): implicated via orthology, IEA based on PUB1 (Sce)
- Dpp6 (dipeptidyl peptidase like 6): implicated via orthology, IEA based on DPP6 (Hsa)
- Ptgs2 (prostaglandin-endoperoxide synthase 2): marker via orthology, IEA based on PTGS2 (Hsa)
- Vapa (VAMP associated protein A): implicated via orthology, IEA based on Vap33 (Dme), vpr-1 (Cel)
- Keap1 (Kelch-like ECH-associated protein 1): marker via orthology, IEA based on KEAP1 (Hsa)
- Syt13 (synaptotagmin 13): marker via orthology, IEA based on SYT13 (Hsa)
- Jag1 (jagged canonical Notch ligand 1): implicated via orthology, IEA based on Ser (Dme)
- C3 (complement C3): marker, IEP PMID:19050293
- Stmn2 (stathmin 2): implicated via orthology, IEA based on Stmn2 (Mmu)
- Hmgb1-ps8 (high-mobility group box 1, pseudogene 8): implicated via orthology, IEA based on HMGB1 (Hsa)
- Zfp106 (zinc finger protein 106): implicated via orthology, IEA based on Zfp106 (Mmu)
- Pfn1 (profilin 1): implicated via orthology, IEA based on PFN1 (Hsa)
- Apoe (apolipoprotein E): implicated via orthology, IEA based on APOE (Hsa)
- Nr1d1 (nuclear receptor subfamily 1, group D, member 1): implicated via orthology, IEA based on Eip75B (Dme)
- Mthfr (methylenetetrahydrofolate reductase): implicated via orthology, IEA based on MTHFR (Hsa)
- Ewsr1 (EWS RNA-binding protein 1): implicated via orthology, IEA based on caz (Dme)
- Igf1r (insulin-like growth factor 1 receptor): marker, IEP PMID:18683239
- Sarm1 (sterile alpha and TIR motif containing 1): implicated via orthology, IEA based on tir-1 (Cel)
- Ss18l1 (SS18L1 subunit of BAF chromatin remodeling complex): implicated via orthology, IEA based on SS18L1 (Hsa)
- Got1 (glutamic-oxaloacetic transaminase 1): implicated via orthology, IEA based on GOT1 (Hsa)
- Atxn2 (ataxin 2): implicated via orthology, IEA based on ATXN2 (Hsa)
- Pfn4 (profilin family, member 4): implicated via orthology, IEA based on PFY1 (Sce)
- Slc11a2 (solute carrier family 11 member 2): implicated via orthology, IEA based on SLC11A2 (Hsa)
- Nrg1 (neuregulin 1): implicated via orthology, IEA based on NRG1 (Hsa)
- C5ar1 (complement C5a receptor 1): implicated, IMP PMID:19050293
- Ang (angiogenin): implicated via orthology, IEA based on ANG (Hsa)
- Dll1 (delta like canonical Notch ligand 1): implicated via orthology, IEA based on Delta (Dme)
- Als2 (alsin Rho guanine nucleotide exchange factor ALS2): implicated via orthology, IEA based on ALS2 (Hsa); IEA based on Als2 (Dme)
- Pgf (placental growth factor): marker via orthology, IEA based on PGF (Hsa)
- Hnrnpa2b1 (heterogeneous nuclear ribonucleoprotein A2/B1): implicated via orthology, IEA based on HNRNPA2B1 (Hsa)
- Eif2ak2 (eukaryotic translation initiation factor 2-alpha kinase 2): marker via orthology, IEA based on EIF2AK2 (Hsa)
- Nefh (neurofilament heavy chain): implicated via orthology, IEA based on NEFH (Hsa)
- Gsk3b (glycogen synthase kinase 3 beta): implicated via orthology, IEA based on GSK3B (Hsa)
- Lcn2 (lipocalin 2): marker, IEP PMID:23431168
- Nefl (neurofilament light chain): implicated via orthology, IEA based on NEFL (Hsa) | marker via orthology, IEA based on NEFL (Hsa)
- Ubqln4 (ubiquilin 4): implicated via orthology, IEA based on Ubqn (Dme), ubql-1 (Cel)
- Aox1 (aldehyde oxidase 1): implicated via orthology, IEA based on AOX1 (Hsa)
- Mstn (myostatin): implicated, IMP PMID:16837207
- Epo (erythropoietin): marker via orthology, IEA based on EPO (Hsa)
- Ubqln2 (ubiquilin 2): implicated via orthology, IEA based on UBQLN2 (Hsa), Ubqn (Dme), ubql-1 (Cel)
- Vapb (VAMP associated protein B and C): implicated via orthology, IEA based on VAPB (Hsa), Vap33 (Dme), vpr-1 (Cel)
- Slc1a2 (solute carrier family 1 member 2): marker via orthology, IEA based on SLC1A2 (Hsa)
- Hmgb1l5 (high mobility group box 1 like 5): implicated via orthology, IEA based on HMGB1 (Hsa)
- Tia1 (TIA1 cytotoxic granule-associated RNA binding protein): implicated via orthology, IEA based on PUB1 (Sce)
- Nr1d2 (nuclear receptor subfamily 1, group D, member 2): implicated via orthology, IEA based on Eip75B (Dme), Eip78C (Dme)
- Kif20a (kinesin family member 20A): implicated via orthology, IEA based on SMY1 (Sce)
- Kdr (kinase insert domain receptor): marker via orthology, IEA based on KDR (Hsa)
- Pon3 (paraoxonase 3): implicated via orthology, IEA based on PON3 (Hsa)
- Dll4 (delta like canonical Notch ligand 4): implicated via orthology, IEA based on Delta (Dme)
- Adarb1 (adenosine deaminase, RNA-specific, B1): implicated via orthology, IEA based on Adarb1 (Mmu) | marker via orthology, IEA based on ADARB1 (Hsa)
- Mospd4 (motile sperm domain containing 4): implicated via orthology, IEA based on Vap33 (Dme), vpr-1 (Cel)
- Vdr (vitamin D receptor): implicated via orthology, IEA based on VDR (Hsa)
- Mmp1b (matrix metallopeptidase 1b (interstitial collagenase)): marker via orthology, IEA based on MMP1 (Hsa)
- Kif1b (kinesin family member 1B): marker, IEP PMID:17418584
- Mtrex (Mtr4 exosome RNA helicase): marker via orthology, IEA based on MTREX (Hsa)
- Rapgef2 (Rap guanine nucleotide exchange factor 2): implicated via orthology, IEA based on RAPGEF2 (Hsa)
- Ccr2 (C-C motif chemokine receptor 2): marker via orthology, IEA based on CCR2 (Hsa)
- Lrrk2 (leucine-rich repeat kinase 2): marker via orthology, IEA based on LRRK2 (Hsa)
- Gdnf (glial cell derived neurotrophic factor): marker via orthology, IEA based on GDNF (Hsa)
- Nefm (neurofilament medium chain): implicated, IGI PMID:16006557
- Rara (retinoic acid receptor, alpha): marker, IEP PMID:17956549
- Fus (Fus RNA binding protein): implicated via orthology, IEA based on FUS (Hsa), caz (Dme)
- Map4 (microtubule-associated protein 4): implicated via orthology, IEA based on ptl-1 (Cel)
- Golt1a (golgi transport 1A): implicated via orthology, IEA based on CG32576 (Dme)
- Atp13a5 (ATPase 13A5): implicated via orthology, IEA based on YPK9 (Sce)
- Sod1 (superoxide dismutase 1): marker via orthology, IEA based on SOD1 (Hsa) | implicated via orthology, IEA based on SOD1 (Hsa), SOD1 (Sce), Sod1 (Dme), sod-1 (Cel), sod1 (Dre)
- Mmp9 (matrix metallopeptidase 9): marker via orthology, IEA based on MMP9 (Hsa)
- Aqp4 (aquaporin 4): marker, IEP PMID:22987392; IEP PMID:19089902
- Gsk3a (glycogen synthase kinase 3 alpha): implicated via orthology, IEA based on GSK3A (Hsa)
- Atp13a3 (ATPase 13A3): implicated via orthology, IEA based on YPK9 (Sce)
- Sqstm1 (sequestosome 1): implicated via orthology, IEA based on sqst-1 (Cel), sqstm1 (Dre)
- Hnrnpa1 (heterogeneous nuclear ribonucleoprotein A1): implicated via orthology, IEA based on HNRNPA1 (Hsa)
- Serpinf1 (serpin family F member 1): marker via orthology, IEA based on SERPINF1 (Hsa)
- Mt3 (metallothionein 3): marker via orthology, IEA based on MT3 (Hsa)
- Jag2 (jagged canonical Notch ligand 2): implicated via orthology, IEA based on Ser (Dme)
- Hmgb1l2 (high mobility group box 1 like 2): implicated via orthology, IEA based on HMGB1 (Hsa)
- Golt1b (golgi transport 1B): implicated via orthology, IEA based on CG32576 (Dme)
- Psmc4 (proteasome 26S subunit, ATPase 4): implicated via orthology, IEA based on Psmc4 (Mmu)
- Atp13a2 (ATPase cation transporting 13A2): implicated via orthology, IEA based on YPK9 (Sce), atp13a2 (Dre)
- Mapt (microtubule-associated protein tau): implicated via orthology, IEA based on ptl-1 (Cel)
- Ppargc1a (PPARG coactivator 1 alpha): marker via orthology, IEA based on PPARGC1A (Hsa)
- Dctn1 (dynactin subunit 1): implicated via orthology, IEA based on DCTN1-p150 (Dme), Dred (Dme)
- Itih4 (inter-alpha-trypsin inhibitor heavy chain 4): marker via orthology, IEA based on ITIH4 (Hsa) | marker, IEP PMID:23436019
- Epg5 (ectopic P-granules 5 autophagy tethering factor): implicated via orthology, IEA based on Epg5 (Mmu)
- Vcp (valosin-containing protein): implicated via orthology, IEA based on TER94 (Dme), cdc-48.1 (Cel)
- Hmgb1-ps33 (high-mobility group box 1, pseudogene 33): implicated via orthology, IEA based on HMGB1 (Hsa)
- Hmgb1 (high mobility group box 1): implicated via orthology, IEA based on HMGB1 (Hsa)
- C9orf72 (C9orf72, member of C9orf72-SMCR8 complex): implicated via orthology, IEA based on alfa-1 (Cel), zgc:100846 (Dre)
- Als2cl (ALS2 C-terminal like): implicated via orthology, IEA based on Als2 (Dme)

Further genes annotated to more specific terms (39):
- Chchd2l3 (coiled-coil-helix-coiled-coil-helix domain containing protein 2-like 3)
- Tuba1a-ps1 (tubulin, alpha 1A, pseudogene 1)
- Lrp12 (LDL receptor related protein 12)
- Tuba1b (tubulin, alpha 1B)
- Prph (peripherin)
- Vps54 (VPS54 subunit of GARP complex)
- Tuba8 (tubulin, alpha 8)
- Tuba3b (tubulin, alpha 3B)
- Gsto1 (glutathione S-transferase omega 1)
- Tuba1a (tubulin, alpha 1A)
- Gsto2 (glutathione S-transferase omega 2)
- Sigmar1 (sigma non-opioid intracellular receptor 1)
- Ubqln5 (ubiquilin 5)
- Tuba1c (tubulin, alpha 1C)
- Tuba4a (tubulin, alpha 4A)
- Sod2 (superoxide dismutase 2)
- Nek9 (NIMA-related kinase 9)
- Anxa5 (annexin A5)
- Hnrnpab (heterogeneous nuclear ribonucleoprotein A/B)
- Chchd2 (coiled-coil-helix-coiled-coil-helix domain containing 2)
- Erbb4 (erb-b2 receptor tyrosine kinase 4)
- Chmp2a (charged multivesicular body protein 2A)
- Nek1 (NIMA-related kinase 1)
- Msi1 (musashi RNA-binding protein 1)
- Spg11 (SPG11 vesicle trafficking associated, spatacsin)
- Tbk1 (TANK-binding kinase 1)
- Tuba3a (tubulin, alpha 3A)
- Anxa11 (annexin A11)
- Tubal3 (tubulin, alpha-like 3)
- Setx (senataxin)
- Sncg (synuclein, gamma)
- Msi2 (musashi RNA-binding protein 2)
- Anxa7 (annexin A7)
- Nek8 (NIMA-related kinase 8)
- Trpm7 (transient receptor potential cation channel, subfamily M, member 7)
- Ubqlnl (ubiquilin-like)
- Fig4 (FIG4 phosphoinositide 5-phosphatase)
- Atxn2l (ataxin 2-like)
- Matr3 (matrin 3)
